riboflavin biosynthetic process
Candida albicans SC5314, Gene Ontology annotations

The chemical reactions and pathways resulting in the formation of riboflavin (vitamin B2), the precursor for the coenzymes flavin mononucleotide (FMN) and flavin adenine dinucleotide (FAD).

Identifier: GO:0009231
Synonyms: riboflavin anabolism; riboflavin biosynthesis; riboflavin formation; riboflavin synthesis; vitamin B2 biosynthesis; vitamin B2 biosynthetic process
Parent terms: is a riboflavin metabolic process; is a water-soluble vitamin biosynthetic process; is a flavin-containing compound biosynthetic process
Aspect: biological process
Evidence codes: IBA biological aspect of ancestor; IDA direct assay; IEA electronic annotation; IMP mutant phenotype; TAS traceable author statement

Genes annotated directly (7):
- RIB2: acts upstream of or within, IMP PMID:39404356
- CAALFM_CR03740CA (riboflavin kinase): acts upstream of or within, IEA
- RIB3 (3,4-dihydroxy-2-butanone-4-phosphate synthase): acts upstream of or within, IDA PMID:15328619; IMP PMID:39404356 | involved in, IBA
- RIB1 (GTP cyclohydrolase II): acts upstream of or within, IMP PMID:39404356 | involved in, IBA
- RIB4 (lumazine synthase): acts upstream of or within, TAS PMID:17446177; IMP PMID:39404356 | involved in, IBA
- RIB5 (riboflavin synthase): acts upstream of or within, IMP PMID:39404356 | involved in, IBA
- RIB7: acts upstream of or within, IMP PMID:39404356
